GO term: mitotic cytokinesis checkpoint signaling
Species: Caenorhabditis elegans
Database: Gene Ontology annotations
Description: A signaling process that contributes to a mitotic cell cycle checkpoint that detects a defect in cytokinesis and prevents further rounds of nuclear division until cytokinesis is completed.
Identifier: GO:0044878
Synonyms: mitotic cytokinesis checkpoint; signal transduction involved in mitotic cytokinesis checkpoint; signaling pathway involved in mitotic cytokinesis checkpoint; signalling cascade involved in mitotic cytokinesis checkpoint
Parent terms: is a mitotic cell cycle checkpoint signaling; is a negative regulation of G2/M transition of mitotic cell cycle
Aspect: biological process
Evidence codes: IBA biological aspect of ancestor

Genes annotated directly (1):
- zfyv-19 (FYVE-type domain-containing protein): involved in, IBA
